# stem cell fate specification (GO:0048866)

Organism: Mus musculus
Source: miEAA, GO Annotations indirect mature

microRNAs (3):
- mmu-miR-124-3p
- mmu-miR-582-5p
- mmu-miR-692
